Organism: Sus scrofa
Source: Gene Ontology annotations
Aspect: molecular function
Evidence codes: IBA biological aspect of ancestor; IEA electronic annotation

Genes annotated directly (1):
- ITGB1 (integrin subunit beta 1): enables, IBA; IEA

Genes annotated directly: enables, IEA (4):
ITGA1 ITGA10 ITGA11 ITGA2

GO term: collagen binding involved in cell-matrix adhesion
Any collagen binding that occurs as part of cell-matrix adhesion.
Identifier: GO:0098639
Parent terms: is a collagen binding; is a cell-matrix adhesion mediator activity
